Organism: Homo sapiens
Source: miEAA, miRWalk GO mature

microRNAs (41):
hsa-let-7a-5p, hsa-let-7b-5p, hsa-let-7c-5p, hsa-let-7d-5p, hsa-let-7e-5p, hsa-miR-1-3p, hsa-miR-106b-5p, hsa-miR-124-3p, hsa-miR-128-3p, hsa-miR-1296-5p, hsa-miR-132-3p, hsa-miR-149-5p, hsa-miR-155-5p, hsa-miR-16-5p, hsa-miR-17-5p, hsa-miR-18a-5p, hsa-miR-1909-5p, hsa-miR-191-5p, hsa-miR-192-5p, hsa-miR-19a-3p, hsa-miR-20a-5p, hsa-miR-215-5p, hsa-miR-221-3p, hsa-miR-222-3p, hsa-miR-25-3p,
hsa-miR-29b-3p, hsa-miR-30a-3p, hsa-miR-30a-5p, hsa-miR-324-5p, hsa-miR-328-3p, hsa-miR-331-3p, hsa-miR-335-5p, hsa-miR-34a-5p, hsa-miR-484, hsa-miR-505-3p, hsa-miR-615-3p, hsa-miR-7-5p, hsa-miR-877-3p, hsa-miR-92a-3p, hsa-miR-93-3p, hsa-miR-98-5p

microRNA set: GO0034605 cellular response to heat
